# familial avascular necrosis of femoral head

Organism: Homo sapiens
Source: GenCC gene-disease validity submissions

Genes (2):
- COL2A1 (collagen type II alpha 1 chain): supportive (autosomal dominant, Orphanet) PMID:15930420
- TRPV4 (transient receptor potential cation channel subfamily V member 4): supportive (autosomal dominant, Orphanet) PMID:27330106

Identifier: MONDO:0012126
